microRNA set: SCAMP2
Species: Homo sapiens
Database: miEAA, NPInter precursor

microRNAs (1):
- hsa-mir-24-1
